Cytotoxic CD8+ T cell, Blood
Homo sapiens, CellMarker 2.0

Cell Ontology: CL:0000794
Papers: Single-Cell Sequencing of Peripheral Mononuclear Cells Reveals Distinct Immune Response Landscapes of COVID-35 and Influenza Patients. Immunity 2020 (PMID 32783921)
Tissue: Blood
Condition: normal

Marker genes (1):
- GZMA (granzyme A): experiment (PMID 32783921)
